GO term: L-glutamate transmembrane transport
Species: Caenorhabditis elegans
Database: Gene Ontology annotations
Description: The directed movement of L-glutamate across a membrane by means of some agent such as a transporter or a pore.
Identifier: GO:0015813
Parent terms: is a L-glutamate import; is a L-alpha-amino acid transmembrane transport
Aspect: biological process
Evidence codes: IBA biological aspect of ancestor; IEA electronic annotation; ISS sequence or structural similarity

Genes annotated directly (3):
- eat-4 (Major facilitator superfamily (MFS) profile domain-containing protein;putative vesicular glutamate transporter eat-4): involved in, ISS PMID:9870947
- vglu-2 (Major facilitator superfamily (MFS) profile domain-containing protein): involved in, IEA
- vglu-3 (putative vesicular glutamate transporter vglu-3): involved in, IEA

Genes annotated directly: involved in, IBA (9):
glt-6, glt-7, slc-25A18.2, slc-25A18.1, glt-5, glt-1, glt-4, K02F3.2, glt-3
